Gene list: Proteins Involved in T-Cell Acute Lymphoblastic Leukemia
Species: Homo sapiens
Database: Enrichr library Elsevier Pathway Collection
Set type: genes taking part in a curated pathway
Resource: http://www.transgene.ru/disease-pathways/

Genes (40):
ABL1, AKT1, ATM, BCL2, CASP5, CCND3, CDKN2A, CXCL12, CXCR4, CXCR5, FBXW7, HES1, IKZF1, IL7, JAK2, KMT2A, KRAS, LMO1, LMO2, LYL1, MAML1, MIR451A, MTOR, MYB, MYC,
NOTCH1, NUP214, NUP98, PAX5, PTEN, RBPJ, SET, TAL1, TAL2, TCF3, TGFB1, TGFBR2, TLX1, TLX3, TP53
